Phenotype: ambiguous external male genitalia
Species: Mus musculus
Database: Mouse Genome Informatics, Mammalian Phenotype annotations of single-gene genotypes
Description: ambiguous external genitalia in an organism with XY genetic sex
Identifier: MP:0031378
Synonyms: ambiguous external genitalia in males
Parent terms: is a abnormal external male genitalia morphology; is a ambiguous external genitalia

Genes whose perturbation gives this phenotype (1):
- Fkbp4 (FK506 binding protein 4): Fkbp4<tm1Dvds>/Fkbp4<tm1Dvds> PMID:15831525
